GO term: negative regulation of leukocyte cell-cell adhesion
Species: Sus scrofa
Database: Gene Ontology annotations
Description: Any process that stops, prevents or reduces the frequency, rate or extent of leukocyte cell-cell adhesion.
Identifier: GO:1903038
Synonyms: down regulation of leukocyte adhesion; down regulation of leukocyte cell adhesion; down regulation of leukocyte cell-cell adhesion; down-regulation of leukocyte adhesion; down-regulation of leukocyte cell adhesion; down-regulation of leukocyte cell-cell adhesion
Parent terms: is a negative regulation of cell-cell adhesion; is a regulation of leukocyte cell-cell adhesion
Regulates: negatively regulates leukocyte cell-cell adhesion
Child terms with annotated genes: negative regulation of T cell activation (60); negative regulation of leukocyte adhesion to vascular endothelial cell (3)
Aspect: biological process
Evidence codes: IEA electronic annotation

Genes annotated directly: involved in, IEA (5):
- ADTRP (androgen dependent TFPI regulating protein)
- ASS1 (argininosuccinate synthase 1)
- MIA3 (MIA SH3 domain ER export factor 3)
- PPARA (peroxisome proliferator activated receptor alpha)
- WNK1 (WNK lysine deficient protein kinase 1)

Further genes annotated to more specific terms (63):
CXCL12, FYN, LAPTM5, FOXJ1, PDCD1, CBFB, A0A8W4FF84, RC3H1, PRKAR1A, PLA2G5, HAVCR2, VSIG4, IHH, ZC3H8, PTPN11, FGL1, RUNX3, CD69, MDK, PLA2G2D, STAT5A, LOXL3, ANXA1, ARG1, CD274,
PDCD1LG2, LGALS9, SMAD7, PLA2G2A, CTLA4, GLI3, UFL1, TBX21, JAK3, DUSP3, PLA2G2F, FOXP3, LAG3, IL29, IFNB1, TIGIT, TMEM131L, GLMN, CCL25, HFE, ZBTB7B, GPNMB, DLG5, SCRIB, ASCL2,
CBL, DAPL1, VSIR, CCL28, IRF1, IL2, PTPN22, LAX1, PAG1, ARG2, RC3H2, TIPE2, VTCN1
